# parkinsonism

Organism: Homo sapiens
Source: Harmonizome dataset GWASdb SNP-Phenotype Associations
Set type: phenotype
Association: gene-phenotype associations by manual GWAS curation
Measurement: genetic association by data aggregation from genome-wide association and other genetic association studies

Characteristic neurologic anomaly resulting form degeneration of dopamine-generating cells in the substantia nigra, a region of the midbrain, characterized clinically by shaking, rigidity, slowness of movement and difficulty with walking and gait. (Human Phenotype Ontology, HP_0001300)

Genes (762):
CRHR1, SNCA, LRRK2, SPPL2C, NSF, EEF1DP3, MAPT, KANSL1, MAPT-AS1, HIP1R, PM20D1, WNT3, SPPL3, CCDC62, PLEKHM1, SLC41A1, STH, DGKQ, TMEM175, NUCKS1, SLC2A13, TPTE2, RIT2, HLA-DRA, CTIF,
MCCC1, FAM47E, BST1, STK39, CDH8, GAK, ADAMTSL1, ITGA8, CTNNA3, SLC45A3, RREB1, RIMS2, PXDNL, GRIN2A, CPNE3, PIP4P2, DNAJC1, SREBF1, KCNU1, CYP17A1-AS1, MTUS1, WWP1, MMRN1, LOC440040, CCDC82,
LOC100287944, TMC3, TYW1B, UNC13C, BORCS7-ASMT, PRKG1, PRSS53, EPB41L4B, LAMP3, AXIN1, SAXO1, SH3GL2, IL33, ADAM12, COL13A1, DSCAM, RAI1, CNNM2, NDUFAF2, SIRPG, MIR99AHG, ARHGAP44, ZNF618, SLX9, CNKSR3,
PAK1, MDGA2, BORCS7, PDE8B, GLIS3, ABCG1, KBTBD11, GRAMD2B, TECRL, DAB2, ARL15, PTK2, DCUN1D1, CNTN1, CCSER1, CSMD1, STAP1, NR3C1, LOC285423, PRELID3B, ZNF385B, OTOG, NMT2, DPYSL3, MGAT4C,
GATAD2B, UNC13B, MARCHF1, SAR1A, IGSF5, MICAL2, DCDC2C, ITGAL, USP36, CHN2, GPM6B, PRF1, BTNL2, HCN1, FRAS1, COX7B2, DSG3, SLC39A1, CLRN3, ULK2, SPSB1, C9, LOC339622, PPM1L, CAST,
SNX10, EPB41L2, CTXN3, PRDM15, DENND4B, LOC343052, ODAPH, NBEA, FLJ45872, TOM1L2, ASTN2, TIAL1, COLGALT2, MYO3A, ERC2, LRP1B, EIF4EBP2, HAAO, RBMS3, DLG2, CASC15, HLA-DRB1, LRRC61, SEMA5A, EHMT2,
ETV6, SCN2A, ATF6, LOC339685, FOXK2, CENPC, TNPO2, RNF114, ABCC9, AAK1, CTC1, LOC400794, CCDC158, DRG2, TCF12, MEGF10, PRRG4, ADAMTS14, CRACR2A, DNM1, MBP, ZNF615, F13A1, CDH11, BTK,
SPOCK1, TRPM3, AGAP1, MECOM, KREMEN1, CSTL1, TTLL5, ZFP41, ABCA13, TRDN, REC114, CUL2, MED12L, TBC1D1, KLHL7, TGM7, NTNG1, PHACTR2, CDH6, MYO1E, SEMA6D, RNF145, TFB1M, LOC145783, OR2L13,
CREM, CADPS2, ATXN7L1, KIF18B, NCAM2, CDH23, TENM4, POLQ, KIFBP, CMIP, PAG1, PRTFDC1, KLHL7-DT, ERMP1, COL4A1, TSBP1, INS-IGF2, SUSD3, RBFOX1, IL5RA, PRDM2, NEGR1, GPNMB, SCARB2, LYN,
LMBR1, FAM194C, TSPAN11, XIRP2, PRKCE, WDHD1, MAMLD1, UHRF2, MYO15A, BMPER, ZNF423, KDM2B, KCNH1, GPR156, ACTG1, MGAT5, TRAPPC9, ITSN2, CYB5R5, CFAP95, SGCZ, NAV2, PRH1-PRR4, ACTR3B, CD200,
ROBO2, COL2A1, CCNYL2, LOC100129620, MYOF, GID4, ARHGAP24, SLC17A6, PLCB4, SUN3, FBLN1, ITGA6, PTPRR, LRRC7, CNTLN, SCNN1A, LARP1B, PLXNC1, HUNK, ATP2B4, PARD3, SLCO3A1, CNTNAP5, SPPL2B, PTPRT,
WWOX, SAMD4A, VIT, MVB12B, PLCG2, PPP1R12B, CCNY, ATP8A2, ADCK1, SORCS3, TRIM2, SETD1A, TNFRSF10A, GALNT3, ELAVL2, SYT17, PSORS1C1, BANK1, DNAH11, EIF4A3, SENP7, PARP8, WDR31, PLA2G6, ANK2,
CEMIP2, CAMK1D, TP53BP1, CNTNAP2, FHIT, LOC146513, CALN1, GAS2, SLC24A2, DLGAP1, GSG1L, GALNTL6, ADAMTS6, FOXN3, ARAF, RBFOX3, LAMP1, TRIO, PRKAA1, LTBP1, TMPRSS6, MAP3K20, JARID2, TBPL2, LDLRAD4,
CDH13, MTERF3, RAI14, TRIML2, FRMD5, FTCDNL1, SLIRP, TENM1, SCAMP5, HS3ST3B1, GNA12, WNT2B, ACTN4, NELL1, GPR68, VPS8, EYS, SH3RF1, IMPG2, GABRG3, RETREG3, HLCS, FAM167A, CCDC85A, NPAS3,
IL36R, SLC25A48, RAB29, GMPS, PCSK5, LOC100507175, RIC1, HNF4A, SPATA2, NFIA, HMCES, IFRD1, MAPRE2, BAG6, PPIP5K1, ABHD16A, ATP8A1, MACC1, MACROD2, GRM8, GABBR2, ZC3H3, FAM171A2, PCGF3, UBASH3B,
GCH1, VWA5A, TRIM15, OTUB2, PTPRD, KMT5C, GBP6, FGD6, DIPK1A, ANKRD26, IRAG2, FRMD4A, IKBKE, CDKL5, CPNE4, GLRX, LEKR1, OGT, RUFY3, EYA2, GSDME, THRB, ZNF792, PRRC2A, NCSTN,
POU6F2, CACNA1A, AKAP13, PDSS2, ZFHX3, TACC2, SLC35E3, NEDD4, TMEM108, SLC24A3, TNPO3, CDC37, ZNF141, MBD5, TBX1, TRIQK, USP9X, CECR2, MYO3B, IGF2, MAPK8IP3, LOC253573, CRMP1, LGMN, FGF12,
NTF3, DRC3, HUS1, RNF150, CAPRIN2, DCP1B, CAMTA1, MAPDA, TMEM255A, ZC3HAV1, GALNT18, PDIA3, APBB2, SMAD5, ZSCAN29, PASD1, MRAS, MFAP1, NAALAD2, IL1RAPL1, LOC284395, ZHX2, RAB3C, ABRAXAS2, LRRC4C,
PRKN, MRPS10, PUS10, ERG, PARL, TNMD, LINC00320, GRM7, CPEB1, RPTOR, RBP3, NF1, TACR1, MKS1, OR9G4, PDXK, EWSR1, MED13, PKD1L2, ARHGAP10, CRAMP1, OSBP2, CMTM8, NME9, CACNA1C,
GCNT2, PHACTR1, KCNN3, NRXN1, TULP3, DMD, GPC6, CD1E, CARD6, LOC284865, SLC38A1, ZFR2, DEFB125, ERBB4, TENM2, CEMIP, ASNS, SSBP3, RAB11FIP4, TRPS1, NLRP11, HOMER1, USP10, EFNA5, MIB1,
FYN, CTNS, C21orf91, ARK2N, MTARC1, BEST3, PLA2G1B, RB1CC1, HHIPL1, SLC9A8, CLNK, SLC16A12, ACVR2A, SH3KBP1, IL1B, TRHDE, PAX5, EFL1, AGBL1, DNER, GNG7, CLRN1-AS1, GUCY1A2, MAML2, MAP4,
UST, CNGB1, DDX24, KCNIP1, DLEU7, PARP15, FSTL5, REPS1, TMEM35A, ANKFY1, GPC3, NR1H4, SPTBN1, PIGG, RAB31, RAMP3, KIF6, FH, SMOC1, STARD13, TMEM185A, NSUN3, JPT2, STK32B, KIF26A,
ABCA3, MCF2L2, MLLT1, FGD4, OPRM1, LONP2, TMEM163, RBMS1, RAB37, FGF13, NAPB, ANKS1A, IGHMBP2, BRSK1, LOC150935, PDE9A, MAP3K21, FCER1A, PCDH15, BTRC, DAB1, ACTR3, NAV3, HLA-DOA, LMF2,
CYRIA, TSNARE1, IFT140, CLSTN2, FAM133A, WDR7, ZNF879, PBX1, KCNJ16, AP3B2, SHROOM4, EOLA1, MYO18B, VAV3, AOX2P, COL28A1, E2F7, AP3B1, SREBF2, GADD45A, KCNQ5, ATRNL1, PDE6C, EPDR1, GLIS1,
TYMSOS, CNTN5, YIPF5, ARSB, TANK, MYOM1, FAM124B, ABCA11P, FRMPD4, MATR3, COL6A3, LINGO2, TSHZ2, EGFEM1P, DDX18, MTMR6, AMBRA1, ZNF804B, PDCD1LG2, GRIA4, ORC4, ARB2A, KLHL3, BEX4, NAA16,
LOC100131347, ATP10B, PTCD3, DIAPH2, KCNC4, SOX5, CNTNAP4, COL19A1, KCNJ6, CYFIP1, TMEM132D, SLC7A11, SCUBE2, BICRA, EPHA4, HUS1B, TYMS, CYTH4, PRKCA, PALM2AKAP2, MYOM3, PRKAR2B, SAFB, SURF6, PTCHD1-AS,
LOC100128554, RAP1GAP2, GRB10, CD9, ENAH, FFAR4, KCNMB3, HELQ, CHRM2, FMR1NB, KDM4A, SGMS1, NDUFB11, PRDM16, NCKAP5, KCNAB1, ITGB3, FHOD3, KIAA1958, GDPD5, GPR75-ASB3, ANO1, ILDR1, GPC4, DNAAF4,
TVP23C, SLC22A3, KCNK13, GSDMD, ABCC11, ATP2C2, POLA1, VOPP1, CPAP, UNC5C, SULT1E1, CCDC86, NLGN1, CAPN13, NPLOC4, CLIP4, TLE2, EXOC2, CD1A, FGD5, PDE10A, SLC15A1, ZC3H12C, C7orf57, MLLT3,
CPE, NCOA3, PPP6R1, HJURP, TNRC6B, UCHL5, CDC42BPA, ITGA4, LPAL2, SLC8A3, OSBPL10, NKAIN3, DYTN, ADAMTS12, KSR2, ZBED11, EFR3B, GPCPD1, VAV2, OVCH1, MAP3K8, ARHGEF10, PHLDB2, AHI1-DT, TMTC2,
OR11H6, C14orf132, HS6ST2, DSCAML1, TMEM92, POLR1A, BPIFB4, FBXO15, KAT2B, ARHGAP33, MXRA5, DNAI7, TRIP12, GRIA3, GALM, TOX, BIRC6, PTPN2, JKAMP, POU2F3, B4GALT6, CEP112, MEP1B, KLF12, CNST,
LPP, CGNL1, SLC66A2, SCHIP1, GREB1L, EDA, PPM1H, RPIA, CLMB, MAP3K15, KDM4C, CHN1

Link: http://jjwanglab.org/gwasdb/gwasdb2/gwasdb2/go_trait/HP:0001300
